Gene set: PMC2650010__F1
Species: Homo sapiens
Database: Harmonizome dataset PFOCR Pathway Figure Associations 2024
Description: Akt-dependent and independent mechanisms of mTOR regulation in cancer (Pathway Figure Optical Character Recognition, )
Study: PMC2650010
Link: https://pfocr.wikipathways.org/figures/PMC2650010__F1.html
Set type: pathway
Association: protein-pathway associations extracted from figures in published literature
Measurement: association by literature curation

Genes (9):
PI3 MTOR TSC2 MLST8 RICTOR PTEN PDK1 RHEB TSC1
